Set: HP_GONADOTROPIN_DEFICIENCY
Species: Homo sapiens
Database: MSigDB 2026.2.Hs, Human Phenotype Ontology
Description: Gonadotropin deficiency. A reduced ability to secrete gonadotropins, which are protein hormones secreted by gonadotrope cells of the anterior pituitary gland, including the hormones follitropin (FSH) and luteinizing hormone (LH). [https://orcid.org/0000-0002-0538-4547]
Exact source: HP:0008213

Members (9):
CHD7, FGFR1, FSHB, GLI3, LHX3, NKX2-1, OTX2, PCSK1, POMC
